GO term: dUTP metabolic process
Species: Drosophila melanogaster
Database: Gene Ontology annotations
Description: The chemical reactions and pathways involving dUTP, deoxyuridine (5'-)triphosphate.
Identifier: GO:0046080
Synonyms: dUTP metabolism
Parent terms: is a deoxyribonucleoside triphosphate metabolic process; is a pyrimidine deoxyribonucleoside triphosphate metabolic process; is a pyrimidine deoxyribonucleotide metabolic process
Child terms with annotated genes: dUTP catabolic process (1)
Aspect: biological process
Evidence codes: IDA direct assay

Genes annotated directly (1):
- dUTPase (Deoxyuridine triphosphatase): involved in, IDA PMID:3025197
